Gene set: OSTEOPROTEGERIN LEVELS
Species: Homo sapiens
Database: Enrichr library GWAS Catalog 2025
Set type: genes mapped to variants associated with a trait
Resource: https://www.ebi.ac.uk/gwas

Genes (11):
MAL2, SLC46A1, COLEC10, VTN, TNFRSF11B, SARM1, POLDIP2, SEBOX, TNFAIP1, TMEM97, IFT20
